Organism: Homo sapiens
Source: ChEA3 tissue library, adipose
Content: genes co-expressed with the factor in samples of this tissue

Co-expressed genes (300):
AC073055.2, CTSLP2, AMER3, SYT14, ADH6, RP5-994D16.11, ASB15, ANKS1B, IL5RA, TRIM41, RP11-480O10.2, ONECUT2, RP11-350G24.2, TOX4, EPPK1, CYP1A2, CPEB1, SKIDA1, HEPACAM, CCNI2, OCLN, FAM110B, RP11-334E6.2, GCNT4, SLC17A8,
LRRC4C, RP11-617J18.1, RP11-93O17.2, KIAA1210, RP11-503N18.5, RPS2P45, CACNG2, ZNF570, RP11-473P24.2, GABBR2, CTD-2369P2.10, CELF4, PPARA, PCNX2, HMGN1P14, MOGAT3, LIPH, PRLHR, RIPPLY3, CAMK2B, OSBPL6, ZNF100, RP11-628J14.1, PAX1, NPAS3,
RAD52, MPZL3, LLNLF-187D8.1, RPS3AP46, SHOX, GJD2, PCDHA5, RND2, CNKSR2, PLCE1, PAK3, SLC3A1, EYA1, EEF1A1P14, DNMT3A, FAM234B, CDH7, KXD1, PITX1, UBTFL9, GRM3, SPATA17, ZNF578, PCDHB9, MARVELD3,
GPR35, RP4-569D19.5, KPNB1, AL513523.1, AL513523.2, GINS4, SRSF6, PRRG3, RAD51C, CEP41, ERCC4, RP11-229P13.2, ZNF527, ZDHHC2, APOBEC3D, AC000367.1, PDGFA, SPATA4, COA6, RALYL, SLITRK5, ZNF66, LRRC69, ZNF284, KCNJ2,
HINFP, PCDHB1, CNR2, TMPRSS3, ARID3A, PRRT2, DLX6, MS4A10, COMMD4, RP11-43P5.1, NUDT6, CDC42SE1, KICS2, GPR85, AC091493.1, HNF1B, TIAL1, ZNF414, NPFFR1, SRCIN1, SDC3, FANK1, CD47, TBR1, KAT8,
AHDC1, KBTBD7, AFMID, ZNF70, CPNE5, TFAP2C, FGF18, PIGX, PDZD7, TNFSF13B, TNFRSF13C, BCDIN3D, ANK3, U2AF1L4, HAUS5, WDR31, SENP2, CTD-2062F14.2, STRIP2, MYOG, NMD3, SLC35F1, SLC41A2, EGLN3, RPGRIP1,
SYT12, SLC15A1, RIC3, GDPGP1, CELF5, ZNF836, ZNF268, TBX5, CHST5, KCNMB4, KAT7, PAX5, SHISA2, PXMP4, MIR1915HG, TRIM72, C16orf54, FAM76A, GBP1P1, BMPR1B, ZNF280B, CD226, H4C15, RSRC1, PARD6B,
MEMO1, ELAVL3, B3GAT2, KCNJ3, DCLRE1C, PGBD4, CFAP157, GRIN2A, ZNF688, CENPQ, FAM110D, SUZ12P1, PCSK6, PPM1N, ALG14, CYCSP35, USP49, RAB12, ZNG1E, BTBD7P1, SCYL3, WNT3, NCALD, MRPS23, NTNG1,
RP11-38O23.4, ATP1B2, CSMD1, FBXL17, SLC30A7, SLC60A2P1, METTL9, LANCL3, GNAZ, ACSL6, SLX4IP, LRRC37A, MIXL1, PTGIR, TRIM59, SLC14A1, SHROOM1, EMX2, NINL, PIAS2, TIMM50, GPATCH2, RTEL1P1, STK31, FGF8,
AIPL1, MIMS1, ZNF333, INTS6, ACVR2A, WDR36, ZBTB20, RNASEH2B, GAD2, MYO15A, MYO3B, PPIL6, DPF3, METTL2A, ZNF286B, CCR4, CDKL1, RBM41, RAP2C, GPR22, CACNA1A, SYT5, ZNF652, MYO9A, RP11-113I24.1,
BTBD9, TMEM144, TLR10, MMACHC, RBM23, SCUBE1, SLC26A4, KLLN, RP11-217O12.1, SLC25A48, TBC1D7, STX1B, MIA2, ZSWIM1, VRK3, RP11-354K4.1, XKR6, PIGR, AMMECR1, HDAC9, CEBPZOS, P2RX4, NT5DC3, KCNMB1, SAMD12,
EFR3B, KSR2, CD3G, WDR43, MAFF, MED12L, ARL4A, PPIAL4G, MTHFD2P1, CA13, TRIM38, CNGB1, CCDC144CP, RFC3, PRCP, SLC38A11, ZNF678, TEX21P, DPP6, REX1BD, BMPR1AP1, HACE1, ABHD18, MTTP, LDB3

Transcription factor: RUNX3 (RUNX family transcription factor 3)
